mantle zone of S
Mus musculus, Enrichr library Allen Brain Atlas

Set type: genes expressed above or below the brain average in a brain structure
Resource: http://www.brain-map.org/

Up-regulated or higher (301):
Grp, A1cf, Aacs, Aasdh, Agbl4, Akap13, Akirin1, Alox12b, Apex1, Ar, Arfgap3, Arhgap12, Arhgap26, Arhgef26, Arl15, Arpc5, Arx, Ascc1, Ash1l, B3galt2, Bcdin3d, Bhlhe40, Bmal2, Bmp4, Brd7,
Brd9, C12ORF57, C1ORF116, Cacng8, Camk1g, Cblb, Cbr4, Cd40, Cd6, Cd68, Cdca2, Cdh20, Cdrt4, Cebpa, Chrd, Chrna5, Chst8, Clcn2, Cldn23, Cldn9, Cnih2, Cnih3, Cnksr2, Cobll1, Colgalt1,
Coq4, Cpsf4, Cpsf6, Cpt1c, Cr1l, Creb3l4, Crim1, Ctsg, Cyb5r1, Cyp8b1, Dab1, Dars1, Ddx25, Ddx54, Dhrs1, Dimt1, Dio3, Dock4, Dr1, Drd5, Dscaml1, Dtwd1, Dusp4, Dzip3, Echdc2,
Eed, Efna1, Efna3, Egln3, Entrep2, Epha6, Epha7, Ern2, Extl1, Fam149b, Fancg, Fbf1, Fbxl18, Fbxo41, Fem1a, Ferry3, Fezf2, Fibcd1, Flad1, FLJ22184, Fn1, Foxn2, Fras1, Fsd1l, Ftsj3,
Fyco1, Gabra2, Gabra5, Gdf5, Glis1, Glis3, Gmip, Gmppb, Gng10, Gosr1, Gpc4, Gpd2, Gpkow, Gpn1, Gpr161, Gpr176, Gpr21, Gpsm3, Grin2a, Grin2d, Gtf2h4, Hebp1, Hic1, Hnrnpul2, Hsh2d,
Hunk, Iqgap2, Itga4, Elk1, Kpna3, Kremen1, Ksr1, L3mbtl3, Lag3, Lct, Ldb2, Lpcat3, Lrfn2, Lrtm1, Luzp2, Lxn, Lyar, Lysmd4, Man1a, Mapk7, Matn2, Mc2r, Med24, Mmadhc, Mmd2,
Mtmr1, Myadm, Myo9b, Ncbp1, Ndst1, Ndst3, Ndst4, Neurod6, Nfkbiz, Ngf, Notum, Nppc, Npr3, Nr3c1, Nr3c2, Nrp1, Nudt14, Ocrl, Opn4, Osbpl6, Otub2, Pabpc5, Parm1, Pcdh20, Pcgf6,
Pcsk5, Pde11a, Pde1a, Pdk1, Pdlim1, Pfkfb4, Phf7, Phip, Pibf1, Pik3ap1, Pkp2, Plpbp, Plpp6, Ccn3, Plxna2, Podnl1, Pole4, Ppp1r15b, Prpf39, Ptcra, Ptges3l, Pth2r, Ptpdc1, Ptprg, Ptpru,
Ptx3, Rab26, Rab8b, Ramp1, Rbm14, Rbm22, Rchy1, Rcvrn, Rgs14, Rgs3, Rnft2, Ros1, Rras, Rras2, Rxfp1, Samd7, Sec16a, Setd4, Sgsh, Sh3bp5, Sh3rf1, Shisa6, Siglecg, Sipa1l3, Siral2,
Skic8, Slc35h1, Slc39a1, Slc4a7, Slc52a2, Slc8a1, Slc9a2, Slc9a4, Slit3, Snx25, Snx30, Snx5, Socs2, Sorbs1, Spib, Spink8, Srp14, Srsf7, Sstr4, St6galnac3, Stx11, Tbc1d7, Tceal5, Terf2ip, Tex10,
Thbs4, Thpo, Thra, Tle1, Tle3, Tle4, Tmeff1, Tmem150c, Tmem167b, Tmem200a, Tmem247, Tmem74, Tnfaip8l3, Tnpo3, Tnrc6c, Topors, Traip, Trpc4, Trpm8, Tut7, Twf2, Txndc15, Ubox5, Ubxn2b, Uimc1,
Ust, Washc3, Wrap53, Xab2, Xkr7, Xpot, Yipf3, Yme1l1, Ywhab, Zbtb16, Zbtb33, Zc3h14, Zdhhc23, Zfp260, Zfp277, Zfp281, Zfp512, Zfp593, Zfp90, Zhx1, Zhx3, ZNF226, ZNF236, ZNF280B, ZNF648,
Zranb3

Down-regulated or lower (300):
A2m, Aanat, Abca7, Abcc12, Abhd4, Actr5, Acyp2, Adamts5, Adora3, Agtrap, Akap12, Akna, Aldh1l1, Amy2b, Ankfn1, Ano6, Anxa1, Anxa2, Anxa5, Apln, Arhgap36, Arhgef15, Arhgef40, Arpc2, Arrdc5,
Art3, Atoh1, Atp11c, Atpsckmt, Avil, Bcl2, Bean1, Blvra, Bpnt2, Btbd16, C15ORF26, C1ORF192, C20ORF141, C4ORF36, C5ORF46, C6ORF118, C9ORF116, Ca14, Cacna2d2, Cacng4, Cacng5, Calb2, Camk2d, Casq2, Cast,
Cavin4, Ccdc78, Ccr6, Cdh23, Cdh7, Cdk5, Cdr2, Cfh, Chd7, Clcn5, Col11a1, Col15a1, Col4a5, Cpt1a, Cpxm1, Csdc2, Ctnnal1, Cyp27a1, Dck, Ddc, Ddr1, Derl3, Dhrs13, Dnmt3a, Dnmt3b,
Dock11, Dok7, Dpy19l4, Drd2, Ece2, Edil3, Efhc2, Endog, Entpd2, Epha8, Ephb1, Erich6b, Esrrg, F11, Fads6, FAM127A, Fam149a, Fam3b, Fbxl13, Fbxo3, Fgf23, Fhdc1, Fhod3, Foxj1, Frs3,
G6pdx, Gabrg1, Gabrq, Galnt12, Gjd4, Gk2, Gkap1, Glb1l, Gli1, Glp1r, Glra1, Gnai3, Gpr139, Gpr153, Gria4, Grid2ip, Gsx1, Hapln2, Haus4, Hcn3, Hcrtr1, Hectd3, Hfm1, Hhatl, Hjurp,
Hjv, Hsf4, Hspa13, Idh2, Iqcf1, Isl1, Itga3, Itgad, Itgb1, Itih3, Kcnh2, Kcnj10, Kcnj14, Kctd9, Klhdc8b, Klhl25, Klk6, Kyat1, Lingo4, Lipa, Lrch1, Lrig1, Lrp2bp, Lrrc10, Ltbp3,
Ltc4s, Mab21l1, Ebf3, Marchf8, Mavs, Meox2, Metrn, Micall2, Minar1, Mmel1, Mmp15, Mob3b, Mrap2, Mrgprg, Mrpl19, Musk, Mxra8, Myo10, Myom2, Nanos3, Nfatc1, Nfkb2, Nod1, Nova1, Nrg4,
Oas1b, Odad1, Opn3, Or10v1, Or52b4, OR7A17, Otp, P2rx6, Padi2, Pank2, Pappa, Pappa2, Pbx3, Pcolce2, Pcsk6, Pcyt1a, Pdgfrl, Pdp2, Penk, Pgpep1l, Phactr4, Pip5kl1, Pkd1l1, Pknox1, Pla2g6,
Plaat1, Plb1, Plcb4, Plcd4, Plce1, Pld5, Plekhg2, Plin3, Plk3, Plod1, Pnma5, Poc1b, Postn, Ppp4r1, Ppy, Prdx4, Rasa4, Rasgrp3, Rec8, Ret, Rinl, Rnd1, Rrad, S100a6, Sack1e,
Samd4, Samhd1, Scg2, Scgb3a1, Scn10a, Scn4b, Sdc2, Sdsl, Selenop, Spp1, Sh2b2, Sit1, Slc18a2, Slc1a7, Slc25a25, Slc28a3, Slc4a2, Slc4a9, Slc6a11, Slc7a10, Slc8a3, SLCO1B3, Sox13, Sparc, Spast,
Spata20, Spats1, Srebf1, Steap2, STRA13, Sv2c, Tacr1, Tacr3, Tafa4, Taok2, Tapbp, Tas1r3, Tbc1d4, Tceal7, Tcf21, Tfpi, Tigd4, Timp1, Tjp3, Tlr2, Tmc7, Tmem145, Tmem209, Tmem39a, Tmem45a,
Tmtc4, Tnip3, Tnrc6a, Tpcn2, Tpo, Tspan17, Tspan4, Ttc39a, Ttf2, Ubxn10, Uts2, Vat1, Vat1l, Vav1, Vsig10l, Vwa5b2, Wdfy4, Zdhhc22, Zfhx3, Zfhx4, Zfp276, Zfp521, Zfp618, ZNF205, ZNF804B
